# histone H2B ubiquitin ligase activity

Organism: Bos taurus
Source: Gene Ontology annotations
Aspect: molecular function
Evidence codes: IEA electronic annotation

Catalysis of the transfer of ubiquitin to a histone H2B substrate.

Genes annotated directly (1):
- MSL2 (MSL complex subunit 2): enables, IEA

Further genes annotated to more specific terms (1):
- RNF20 (ring finger protein 20)

Identifier: GO:0141054
Parent terms: is a histone ubiquitin ligase activity
Child terms with annotated genes: histone H2B C-terminal K residue ubiquitin ligase activity (1)
